GO term: mitotic actomyosin contractile ring, distal actin filament layer
Species: Candida dubliniensis CD36
Database: Gene Ontology annotations
Description: The region of the mitotic actomyosin ring containing actin filaments and cross linkers, myosin motors, and connections to the plasma membrane through the intermediate layer. It is further from the plasma membrane than the intermediate layer which it is adjacent to.
Identifier: GO:0120106
Synonyms: actomyosin contractile ring, distal actin filament layer
Parent terms: is a cellular anatomical structure; part of mitotic actomyosin contractile ring
Aspect: cellular component
Evidence codes: IEA electronic annotation

Genes annotated directly (3):
- SAC6 (fimbrin): located in, IEA
- BMH1 (14-3-3 family protein): located in, IEA
- ACT1 (actin): located in, IEA
